Organism: Homo sapiens
Source: Harmonizome
Sets of proteins targeted by drugs by manual literature curation

## Preotact
Genes: PTH1R, PTH2R

## N-[3-[(1-Aminoethyl)(Hydroxy)Phosphoryl]-2-(1,1'-Biphenyl-4-Ylmethyl)Propanoyl]Alanine
Genes: LTA4H, MME

## Methohexital
A barbiturate, the structure of which is that of barbituric acid substituted at N-1 by a methyl group and at C-5 by allyl and 1-methylpent-2-ynyl groups. (Chemical Entities of Biological Interest Ontology, CHEBI_102216)
Genes: GABRA1

## Clenbuterol
Genes: ADRB1, ADRB2, ADRB3, CYP1A1, NGF, TNF

## Somatropin recombinant
Genes: GHR, PRLR

## Hesperetin
A trihydroxyflavanone having the three hydroxy gropus located at the 3'-, 5- and 7-positions and an additional methoxy substituent at the 4'-position. (Chemical Entities of Biological Interest Ontology, CHEBI_28230)
Genes: ABCG2, MTTP, SOAT1, SOAT2

## Methyltestosterone
A 17beta-hydroxy steroid that is testosterone bearing a methyl group at the 17alpha position. (Chemical Entities of Biological Interest Ontology, CHEBI_27436)
Genes: AR, CYP19A1, SHBG, SLC22A8, SLCO1A2

## MLN8237
Genes: AURKA

## RWJ-51084
Genes: PRSS1

## 1-biphenyl-2-ylmethanamine
Genes: DPP4

## 8,9,10-Trihydroxy-7-Hydroxymethyl-2-Thioxo-6-Oxa-1,3-Diaza-Spiro[4.5]Decan-4-One
Genes: PYGM

## Phencyclidine
A member of the class of piperidines that is piperidine in which the nitrogen is substituted with a 1-phenylcyclohexyl group. Formerly used as an anaesthetic agent, it exhibits both hallucinogenic and neurotoxic effects. (Chemical Entities of Biological Interest Ontology, CHEBI_8058)
Genes: CYP2B6, GRIN3A, SIGMAR1

## Tiludronate
Genes: ATP6V1A, PTPN1

## L-Valine
The L-enantiomer of valine. (Chemical Entities of Biological Interest Ontology, CHEBI_16414)
Genes: BCAT1, PCCB, SLC16A10, VARS1

## RU81843
Genes: SRC

## Drotaverine
Genes: CACNA1C, PDE4A

## Cintredekin Besudotox
Genes: IL13

## Orotic Acid
Genes: DHODH

## Paramethasone
Genes: NR3C1, SERPINA6

## DPI59
Genes: SRC

## 3-Sulfinoalanine
Genes: FABP4, GSR, PAPOLA, PRDX2

## 659032
Genes: PLA2G7

## SR 58611
Genes: ADRB3

## 4-(1,3-BENZOXAZOL-2-YL)-2,6-DIBROMOPHENOL
Genes: TTR

## 3-Nitro-4-(2-Oxo-Pyrrolidin-1-Yl)-Benzenesulfonamide
Genes: CA2

## Inosine
A purine nucleoside in which hypoxanthine is attached to ribofuranose via a beta-N(9)-glycosidic bond. (Chemical Entities of Biological Interest Ontology, CHEBI_17596)
Genes: PNP, SLC28A3, XDH

## Etoricoxib
Genes: CYP2E1, PTGS2

## N-(2-AMINOETHYL)-P-CHLOROBENZAMIDE
Genes: MAOB

## RP101
Genes: UPP1, UPP2

## Itopride
Genes: CHRM3, DRD2


Collection: DrugBank Drug Targets
